Organism: Homo sapiens
Source: Alliance of Genome Resources disease annotations
Evidence codes: IAGP association of genotype and phenotype

Associated genes (1):
- COL3A1 (collagen type III alpha 1 chain): implicated, IAGP PMID:7833919

Disease: Ehlers-Danlos syndrome hypermobility type
An Ehlers-Danlos syndrome that is characterized by joint hyperextensibility without skeletal deformity.
Identifier: DOID:14757
Synonyms: Benign hypermobility syndrome; EDS3; EDS III; Ehlers-Danlos syndrome type 3; Ehlers-Danlos syndrome type III
Parent terms: is a Ehlers-Danlos syndrome
